Descending thoracic aorta aneurysm
Homo sapiens, Human Phenotype Ontology gene annotations

An abnormal localized widening (dilatation) of the descending thoracic aorta.

Identifier: HP:0004959
Parent terms: is a Thoracic aortic aneurysm

Genes with this phenotype in their diseases (20):
- ACTA2 (actin alpha 2, smooth muscle): Familial thoracic aortic aneurysm and aortic dissection (ORPHA:91387, occasional)
- EFEMP2 (EGF-like fibulin extracellular matrix protein 2): Familial thoracic aortic aneurysm and aortic dissection (ORPHA:91387, occasional)
- ELN (elastin): Familial thoracic aortic aneurysm and aortic dissection (ORPHA:91387, occasional)
- FBN1 (fibrillin 1): Familial thoracic aortic aneurysm and aortic dissection (ORPHA:91387, occasional)
- FOXE3 (forkhead box E3): Familial thoracic aortic aneurysm and aortic dissection (ORPHA:91387, occasional)
- HEY2 (hes related family bHLH transcription factor with YRPW motif 2): Familial thoracic aortic aneurysm and aortic dissection (ORPHA:91387, occasional)
- LOX (lysyl oxidase): Familial thoracic aortic aneurysm and aortic dissection (ORPHA:91387, occasional)
- MAT2A (methionine adenosyltransferase 2A): Familial thoracic aortic aneurysm and aortic dissection (ORPHA:91387, occasional)
- MFAP5 (microfibril associated protein 5): Familial thoracic aortic aneurysm and aortic dissection (ORPHA:91387, occasional)
- MYH11 (myosin heavy chain 11): Familial aortic dissection (ORPHA:229, frequent); Familial thoracic aortic aneurysm and aortic dissection (ORPHA:91387, occasional)
- MYLK (myosin light chain kinase): Familial thoracic aortic aneurysm and aortic dissection (ORPHA:91387, occasional)
- PRKG1 (protein kinase cGMP-dependent 1): Familial thoracic aortic aneurysm and aortic dissection (ORPHA:91387, occasional)
- SMAD2 (SMAD family member 2): Familial thoracic aortic aneurysm and aortic dissection (ORPHA:91387, occasional)
- SMAD3 (SMAD family member 3): Familial thoracic aortic aneurysm and aortic dissection (ORPHA:91387, occasional)
- SMAD4 (SMAD family member 4): Familial thoracic aortic aneurysm and aortic dissection (ORPHA:91387, occasional)
- TGFB2 (transforming growth factor beta 2): Familial thoracic aortic aneurysm and aortic dissection (ORPHA:91387, occasional)
- TGFB3 (transforming growth factor beta 3): Familial thoracic aortic aneurysm and aortic dissection (ORPHA:91387, occasional)
- TGFBR1 (transforming growth factor beta receptor 1): Familial thoracic aortic aneurysm and aortic dissection (ORPHA:91387, occasional)
- TGFBR2 (transforming growth factor beta receptor 2): Loeys-Dietz syndrome 2 (OMIM:610168, 5/49); Familial thoracic aortic aneurysm and aortic dissection (ORPHA:91387, occasional)
- THSD4 (thrombospondin type 1 domain containing 4): Familial thoracic aortic aneurysm and aortic dissection (ORPHA:91387, occasional)

Genes in whose patients this phenotype was looked for and not seen (1):
- TGFBR1 : Loeys-Dietz syndrome 1 (OMIM:609192, 0/5)
